Organism: Homo sapiens
Source: Rat Genome Database Pathway Ontology annotations
Evidence codes: EXP inferred from experiment

Genes annotated directly: EXP from SMPDB (34):
- SLC14A2 (solute carrier family 14 member 2)
- ATP1B1 (ATPase Na+/K+ transporting subunit beta 1)
- NR3C2 (nuclear receptor subfamily 3 group C member 2)
- SLC12A6 (solute carrier family 12 member 6)
- ATP1B4 (ATPase Na+/K+ transporting family member beta 4)
- AQP2 (aquaporin 2)
- AQP1 (aquaporin 1 (Colton blood group))
- SCNN1G (sodium channel epithelial 1 subunit gamma)
- SLC7A9 (solute carrier family 7 member 9)
- SLC12A3 (solute carrier family 12 member 3)
- SLC6A20 (solute carrier family 6 member 20)
- AQP3 (aquaporin 3 (Gill blood group))
- FXYD2 (FXYD domain containing ion transport regulator 2)
- SLC1A1 (solute carrier family 1 member 1)
- SLC7A5 (solute carrier family 7 member 5)
- SLC7A6 (solute carrier family 7 member 6)
- ATP1B3 (ATPase Na+/K+ transporting subunit beta 3)
- SLC3A1 (solute carrier family 3 member 1)
- ATP1A4 (ATPase Na+/K+ transporting subunit alpha 4)
- SCNN1D (sodium channel epithelial 1 subunit delta)
- SLC22A6 (solute carrier family 22 member 6)
- ATP1A3 (ATPase Na+/K+ transporting subunit alpha 3)
- SLC7A7 (solute carrier family 7 member 7)
- ATP1B2 (ATPase Na+/K+ transporting subunit beta 2)
- SLC12A1 (solute carrier family 12 member 1)
- CLCNKA (chloride voltage-gated channel Ka)
- ATP1A2 (ATPase Na+/K+ transporting subunit alpha 2)
- SLC38A4 (solute carrier family 38 member 4)
- SLC22A2 (solute carrier family 22 member 2)
- SCNN1A (sodium channel epithelial 1 subunit alpha)
- ATP1A1 (ATPase Na+/K+ transporting subunit alpha 1)
- SLC7A8 (solute carrier family 7 member 8)
- SLC3A2 (solute carrier family 3 member 2)
- SCNN1B (sodium channel epithelial 1 subunit beta)

Pathway: hydrochlorothiazide pharmacodynamics pathway
The pathway of hydrochlorothiazide-target interaction and of the biochemical or physiological responses to drug. The drug reduces sodium reabsorption in the distal convoluted tubule of kidney nephron. Genetic variations can cause differences in the response of the organism to the drug.
Identifier: PW:0002005
Parent terms: is a hydrochlorothiazide drug pathway
